# msh2

Organism: Homo sapiens
Source: Harmonizome dataset GeneRIF Biological Term Annotations
Set type: biological term
Association: gene-biological term associations from literature-supported statements describing functions of genes
Measurement: association by literature curation

mutS homolog 2. This locus is frequently mutated in hereditary nonpolyposis colon cancer (HNPCC). When cloned, it was discovered to be a human homolog of the E. coli mismatch repair gene mutS, consistent with the characteristic alterations in microsatellite sequences (RER+ phenotype) found in HNPCC. Two transcript variants encoding different isoforms have been found for this gene. [provided by RefSeq, Apr 2012] (NCBI Entrez Gene Database, 4436)

Genes (45):
- PARP1 (poly(ADP-ribose) polymerase 1)
- XPC (XPC complex subunit, DNA damage recognition and repair factor)
- RAD51 (RAD51 recombinase)
- APC (APC regulator of Wnt signaling pathway)
- ADCY2 (adenylate cyclase 2)
- TP53 (tumor protein p53)
- BCL2 (BCL2 apoptosis regulator)
- MSH2 (mutS homolog 2)
- PRKCZ (protein kinase C zeta)
- MKI67 (marker of proliferation Ki-67)
- TERT (telomerase reverse transcriptase)
- BRCA1 (BRCA1 DNA repair associated)
- POLH (DNA polymerase eta)
- MSH3 (mutS homolog 3)
- HNRNPD (heterogeneous nuclear ribonucleoprotein D)
- PINK1 (PTEN induced kinase 1)
- CDH1 (cadherin 1)
- XRCC1 (X-ray repair cross complementing 1)
- AKT1 (AKT serine/threonine kinase 1)
- GRHL2 (grainyhead like transcription factor 2)
- IKZF1 (IKAROS family zinc finger 1)
- PTPN11 (protein tyrosine phosphatase non-receptor type 11)
- FHIT (fragile histidine triad diadenosine triphosphatase)
- CDKN1A (cyclin dependent kinase inhibitor 1A)
- MHS2 (malignant hyperthermia susceptibility 2)
- HNRNPK (heterogeneous nuclear ribonucleoprotein K)
- DTL (denticleless E3 ubiquitin protein ligase adapter)
- MSH6 (mutS homolog 6)
- HDAC6 (histone deacetylase 6)
- MGMT (O-6-methylguanine-DNA methyltransferase)
- PIK3CA (phosphatidylinositol-4,5-bisphosphate 3-kinase catalytic subunit alpha)
- PMS2 (PMS1 homolog 2, mismatch repair system component)
- KRAS (KRas proto-oncogene, GTPase)
- SPARCL1 (SPARC like 1)
- PTEN (phosphatase and tensin homolog)
- CXCR4 (C-X-C motif chemokine receptor 4)
- NPM1 (nucleophosmin 1)
- MLH1 (mutL homolog 1)
- CDKN2A (cyclin dependent kinase inhibitor 2A)
- MIR21 (microRNA 21)
- ATR (ATR checkpoint kinase)
- ERCC2 (ERCC excision repair 2, TFIIH core complex helicase subunit)
- BRAF (B-Raf proto-oncogene, serine/threonine kinase)
- DMPK (DM1 protein kinase)
- EPCAM (epithelial cell adhesion molecule)
